GOLT1B (Homo sapiens): relations recorded in curated interaction databases

GOLT1B interacts with ABCD3 (IntAct/BioGRID) [PMID 26496610]; ABCG2 (IntAct/BioGRID) [PMID 26496610]; ACBD5 (IntAct/BioGRID) [PMID 26496610]; ADGRE5 (IntAct/BioGRID) [PMID 26496610, 33961781]; ALDH18A1 (IntAct/BioGRID) [PMID 26496610]; ANKRD26 (BioGRID) [PMID 35271311]; ANXA1 (IntAct/BioGRID) [PMID 26496610]; ASTE1 (IntAct/BioGRID) [PMID 26496610]; ATL3 (BioGRID) [PMID 35271311]; ATP1A1 (IntAct/BioGRID) [PMID 26496610]; ATP2A2 (IntAct/BioGRID) [PMID 26496610]; ATP2C1 (IntAct/BioGRID) [PMID 26496610]; ATP5F1A (IntAct/BioGRID) [PMID 26496610]; ATP5F1B (IntAct/BioGRID) [PMID 26496610]; ATP5PF (IntAct/BioGRID) [PMID 26496610]; ATP5PO (IntAct/BioGRID) [PMID 26496610]; ATP6AP1 (IntAct/BioGRID) [PMID 26496610]; ATP6V0A1 (IntAct/BioGRID) [PMID 26496610]; ATP6V0D1 (IntAct/BioGRID) [PMID 26496610]; ATP6V1A (IntAct/BioGRID) [PMID 26496610]; ATP6V1B2 (IntAct/BioGRID) [PMID 26496610]; ATP6V1D (IntAct/BioGRID) [PMID 26496610]; ATP6V1E1 (IntAct/BioGRID) [PMID 26496610]; ATP6V1F (IntAct/BioGRID) [PMID 26496610]; ATP6V1G1 (IntAct/BioGRID) [PMID 26496610].
GOLT1B interacts with ATP6V1H (IntAct/BioGRID) [PMID 26496610]; BCAP31 (IntAct/BioGRID) [PMID 26496610, 35271311]; BNIP1 (BioGRID) [PMID 35271311]; BSCL2 (BioGRID) [PMID 33961781]; C1QBP (IntAct/BioGRID) [PMID 26496610]; C6orf120 (IntAct/BioGRID) [PMID 26496610]; CALU (IntAct/BioGRID) [PMID 26496610]; CAV1 (IntAct/BioGRID) [PMID 26496610]; CAVIN1 (IntAct/BioGRID) [PMID 26496610]; CAVIN3 (IntAct/BioGRID) [PMID 26496610]; CCDC115 (IntAct/BioGRID) [PMID 26496610]; CD59 (IntAct/BioGRID) [PMID 26496610]; CDC42 (IntAct/BioGRID) [PMID 26496610]; CHCHD3 (IntAct/BioGRID) [PMID 26496610]; CHCHD6 (IntAct/BioGRID) [PMID 26496610]; CHMP1A (IntAct/BioGRID) [PMID 26496610]; CHMP2B (IntAct/BioGRID) [PMID 26496610]; CHMP4B (IntAct/BioGRID) [PMID 26496610]; CHPF2 (IntAct/BioGRID) [PMID 26496610]; CHSY1 (IntAct/BioGRID) [PMID 26496610]; CKAP4 (IntAct/BioGRID) [PMID 26496610]; CLCN7 (IntAct/BioGRID) [PMID 26496610]; COX4I1 (IntAct/BioGRID) [PMID 26496610]; COX5A (IntAct/BioGRID) [PMID 26496610]; CPM (IntAct/BioGRID) [PMID 26496610].
GOLT1B interacts with CREB3L1 (IntAct/BioGRID) [PMID 32296183]; CRELD1 (BioGRID) [PMID 33961781]; CXCR4 (IntAct/BioGRID) [PMID 26496610]; CYBRD1 (IntAct/BioGRID) [PMID 26496610]; CYC1 (IntAct/BioGRID) [PMID 26496610]; DDR2 (IntAct/BioGRID) [PMID 26496610]; DDX39A (BioGRID) [PMID 32393512]; DHRS7B (IntAct/BioGRID) [PMID 26496610]; DNAJC11 (IntAct/BioGRID) [PMID 26496610]; DSG2 (IntAct/BioGRID) [PMID 26496610]; E2F4 (BIND) [PMID 11799066]; ELAVL1 (BioGRID) [PMID 19322201]; ENDOD1 (IntAct/BioGRID) [PMID 26496610]; ERLIN1 (IntAct/BioGRID) [PMID 26496610]; ERLIN2 (IntAct/BioGRID) [PMID 26496610]; ESYT1 (BioGRID) [PMID 35271311]; ETFB (IntAct/BioGRID) [PMID 26496610]; EXTL2 (IntAct/BioGRID) [PMID 26496610]; FAM8A1 (IntAct/BioGRID) [PMID 26496610]; FLOT1 (IntAct/BioGRID) [PMID 26496610]; FLOT2 (IntAct/BioGRID) [PMID 26496610]; FUNDC2 (IntAct/BioGRID) [PMID 26496610]; GOLGA2 (IntAct/BioGRID) [PMID 26496610]; GOLIM4 (IntAct/BioGRID) [PMID 26496610]; GPR152 (IntAct/BioGRID) [PMID 32296183].
GOLT1B interacts with GPRC5A (IntAct/BioGRID) [PMID 26496610]; HGS (IntAct/BioGRID) [PMID 26496610]; HNF4A (BIND) [PMID 14988562]; HTRA1 (IntAct/BioGRID) [PMID 26496610]; HYOU1 (IntAct/BioGRID) [PMID 26496610]; IFITM3 (BioGRID) [PMID 34709727]; IMMT (IntAct/BioGRID) [PMID 26496610]; INPP5K (IntAct/BioGRID) [PMID 32296183]; INTS7 (IntAct/BioGRID) [PMID 26496610]; IST1 (IntAct/BioGRID) [PMID 26496610]; ITSN2 (IntAct/BioGRID) [PMID 26496610]; JUP (IntAct/BioGRID) [PMID 26496610]; KATNA1 (IntAct/BioGRID) [PMID 26496610]; KIDINS220 (IntAct/BioGRID) [PMID 26496610]; KTN1 (IntAct/BioGRID) [PMID 26496610]; LBR (IntAct/BioGRID) [PMID 26496610]; LGALS1 (IntAct/BioGRID) [PMID 26496610]; LIFR (IntAct/BioGRID) [PMID 26496610]; LMNA (BioGRID) [PMID 24623722]; LNPK (IntAct/BioGRID) [PMID 26496610]; LRP10 (IntAct/BioGRID) [PMID 26496610]; MAP3K4 (IntAct/BioGRID) [PMID 26496610]; MBOAT7 (IntAct/BioGRID) [PMID 26496610]; MCU (IntAct/BioGRID) [PMID 26496610]; MGST3 (IntAct/BioGRID) [PMID 26496610].
GOLT1B interacts with MLEC (IntAct/BioGRID) [PMID 26496610]; MMGT1 (IntAct/BioGRID) [PMID 26496610]; MRPL14 (IntAct/BioGRID) [PMID 26496610]; MUC1 (IntAct/BioGRID) [PMID 32296183]; MYADM (IntAct/BioGRID) [PMID 26496610]; MYOF (IntAct/BioGRID) [PMID 26496610]; NABP1 (IntAct/BioGRID) [PMID 26496610]; NAPA (BioGRID) [PMID 35271311]; NBAS (BioGRID) [PMID 35271311]; NCKAP5L (IntAct/BioGRID) [PMID 26496610]; NDUFA10 (IntAct/BioGRID) [PMID 26496610]; NDUFA12 (IntAct/BioGRID) [PMID 26496610]; NDUFA13 (IntAct/BioGRID) [PMID 26496610]; NDUFA2 (IntAct/BioGRID) [PMID 26496610]; NDUFA5 (IntAct/BioGRID) [PMID 26496610]; NDUFA6 (IntAct/BioGRID) [PMID 26496610]; NDUFA7 (IntAct/BioGRID) [PMID 26496610]; NDUFA8 (IntAct/BioGRID) [PMID 26496610]; NDUFA9 (IntAct/BioGRID) [PMID 26496610]; NDUFB1 (IntAct/BioGRID) [PMID 26496610]; NDUFB4 (IntAct/BioGRID) [PMID 26496610]; NDUFB7 (IntAct/BioGRID) [PMID 26496610]; NDUFB8 (IntAct/BioGRID) [PMID 26496610]; NDUFS1 (IntAct/BioGRID) [PMID 26496610]; NDUFS2 (IntAct/BioGRID) [PMID 26496610].
GOLT1B interacts with NDUFS3 (IntAct/BioGRID) [PMID 26496610]; NDUFS4 (IntAct/BioGRID) [PMID 26496610]; NDUFS5 (IntAct/BioGRID) [PMID 26496610]; NDUFS6 (IntAct/BioGRID) [PMID 26496610]; NDUFS8 (IntAct/BioGRID) [PMID 26496610]; NDUFV1 (IntAct/BioGRID) [PMID 26496610]; NDUFV2 (IntAct/BioGRID) [PMID 26496610]; NDUFV3 (IntAct/BioGRID) [PMID 26496610]; NSF (BioGRID) [PMID 35271311]; OCRL (IntAct) [PMID 25107275]; OSBPL8 (IntAct/BioGRID) [PMID 26496610]; PCDH7 (IntAct/BioGRID) [PMID 26496610]; PDCD6 (IntAct/BioGRID) [PMID 26496610]; PDCD6IP (IntAct/BioGRID) [PMID 26496610]; PDE2A (BioGRID) [PMID 33087821]; PDIA3 (IntAct/BioGRID) [PMID 26496610]; PGRMC2 (BioGRID) [PMID 35271311]; PHB1 (IntAct/BioGRID) [PMID 26496610]; PHB2 (IntAct/BioGRID) [PMID 26496610]; PHKA2 (IntAct/BioGRID) [PMID 26496610]; PIEZO1 (IntAct/BioGRID) [PMID 26496610]; PIP4P1 (IntAct/BioGRID) [PMID 26496610]; PLGRKT (IntAct/BioGRID) [PMID 26496610]; PTGES (IntAct/BioGRID) [PMID 26496610]; RAB11B (IntAct/BioGRID) [PMID 26496610].
GOLT1B interacts with RAB5C (IntAct/BioGRID) [PMID 26496610]; RAB8A (IntAct/BioGRID) [PMID 26496610]; RABAC1 (IntAct/BioGRID) [PMID 26496610, 35271311]; RABL3 (IntAct/BioGRID) [PMID 26496610]; RAC1 (IntAct/BioGRID) [PMID 31980649]; RDH11 (BioGRID) [PMID 35271311]; RECQL (IntAct/BioGRID) [PMID 26496610]; REEP4 (IntAct/BioGRID) [PMID 26496610]; REEP5 (IntAct/BioGRID) [PMID 26496610, 33961781]; RINT1 (BioGRID) [PMID 35271311]; RNF185 (IntAct/BioGRID) [PMID 26496610]; RNF4 (BioGRID) [PMID 29180619]; RTN3 (BioGRID) [PMID 33961781, 35271311]; RTN4 (BioGRID) [PMID 26186194, 33961781]; SAR1A (IntAct/BioGRID) [PMID 32296183]; SARAF (IntAct/BioGRID) [PMID 26496610]; SCFD1 (BioGRID) [PMID 35271311]; SDCBP (IntAct/BioGRID) [PMID 32296183]; SEC22B (IntAct/BioGRID) [PMID 26496610]; SFT2D2 (IntAct/BioGRID) [PMID 26496610]; SGPP1 (IntAct/BioGRID) [PMID 26496610]; SH3GL3 (BioGRID) [PMID 32296183]; SHISAL2A (IntAct/BioGRID) [PMID 32296183]; SLC10A6 (IntAct/BioGRID) [PMID 32296183]; SLC22A4 (BioGRID) [PMID 33961781].
GOLT1B interacts with SLC38A2 (IntAct/BioGRID) [PMID 26496610]; SNTB2 (IntAct/BioGRID) [PMID 26496610]; SOAT1 (IntAct/BioGRID) [PMID 26496610]; SPCS2 (IntAct/BioGRID) [PMID 26496610]; SPG21 (IntAct/BioGRID) [PMID 32296183]; SPRTN (BioGRID) [PMID 33567341]; STOM (BioGRID) [PMID 26496610]; STOML2 (IntAct/BioGRID) [PMID 26496610]; SUN2 (IntAct/BioGRID) [PMID 26496610]; TCIRG1 (IntAct/BioGRID) [PMID 26496610]; TCTN3 (IntAct/BioGRID) [PMID 26638075]; TFRC (IntAct/BioGRID) [PMID 26496610]; TGFBR1 (IntAct/BioGRID) [PMID 26496610]; TM4SF5 (BioGRID) [PMID 33961781]; TMEM109 (IntAct/BioGRID) [PMID 26496610]; TMEM199 (IntAct/BioGRID) [PMID 26496610]; TMEM216 (IntAct/BioGRID) [PMID 26638075]; TMEM237 (IntAct/BioGRID) [PMID 26496610]; TMEM30B (IntAct/BioGRID) [PMID 28514442, 33961781]; TMEM33 (BioGRID) [PMID 35271311]; TMEM41B (BioGRID) [PMID 30352685]; TMEM43 (IntAct/BioGRID) [PMID 26496610]; TMUB1 (IntAct/BioGRID) [PMID 26496610]; TPI1 (IntAct/BioGRID) [PMID 26496610]; TRIM67 (BioGRID) [PMID 36215168].
GOLT1B interacts with UBAC2 (IntAct/BioGRID) [PMID 26496610]; UNC93B1 (BioGRID) [PMID 21903422]; UQCRC1 (IntAct/BioGRID) [PMID 26496610]; UQCRC2 (IntAct/BioGRID) [PMID 26496610]; UQCRFS1 (IntAct/BioGRID) [PMID 26496610]; UQCRQ (IntAct/BioGRID) [PMID 26496610]; VAPA (IntAct/BioGRID) [PMID 26496610]; VAPB (IntAct/BioGRID) [PMID 26496610]; VDAC1 (IntAct/BioGRID) [PMID 26496610]; VDAC2 (IntAct/BioGRID) [PMID 26496610]; VIRMA (BioGRID) [PMID 29507755]; VKORC1 (IntAct/BioGRID) [PMID 26496610]; WDR5 (BioGRID) [PMID 33022573]; XPR1 (IntAct/BioGRID) [PMID 26496610]; YIPF5 (IntAct/BioGRID) [PMID 26496610]; ZW10 (BioGRID) [PMID 35271311].